# Conventional dendritic cell 2(cDC2), Liver

Organism: Homo sapiens
Source: CellMarker 2.0
Tissue: Liver
Condition: normal

Marker genes (5):
- PPA1 (inorganic pyrophosphatase 1): experiment (PMID 32351704)
- HLA-DQA1 (major histocompatibility complex, class II, DQ alpha 1): experiment (PMID 32351704)
- CD1C (CD1c molecule): experiment (PMID 32351704)
- FCER1A (Fc epsilon receptor Ia): experiment (PMID 32351704)
- HLA-DQB1 (major histocompatibility complex, class II, DQ beta 1): experiment (PMID 32351704)

Papers: Single-cell RNA sequencing reveals the heterogeneity of liver-resident immune cells in human. Cell discovery 2020 (PMID 32351704)
